Organism: Homo sapiens
Source: miEAA, miRTarBase mature

microRNAs (53):
- hsa-miR-143-3p
- hsa-miR-548n
- hsa-miR-29c-3p
- hsa-miR-455-3p
- hsa-miR-548at-5p
- hsa-miR-519d-3p
- hsa-miR-183-3p
- hsa-miR-4452
- hsa-miR-218-5p
- hsa-miR-106b-5p
- hsa-miR-183-5p
- hsa-miR-3529-3p
- hsa-miR-5588-5p
- hsa-miR-221-5p
- hsa-miR-1910-5p
- hsa-miR-3609
- hsa-miR-25-3p
- hsa-miR-93-5p
- hsa-miR-4292
- hsa-miR-20a-5p
- hsa-miR-20b-5p
- hsa-miR-9-3p
- hsa-miR-548t-5p
- hsa-miR-4308
- hsa-miR-4493
- hsa-miR-192-5p
- hsa-miR-223-3p
- hsa-miR-4521
- hsa-miR-4697-3p
- hsa-miR-375-3p
- hsa-miR-6126
- hsa-miR-4799-3p
- hsa-miR-3910
- hsa-miR-29b-3p
- hsa-miR-130b-3p
- hsa-miR-186-5p
- hsa-miR-29a-3p
- hsa-miR-106a-5p
- hsa-miR-215-5p
- hsa-miR-548ah-5p
- hsa-miR-3622b-5p
- hsa-miR-17-5p
- hsa-miR-4796-3p
- hsa-miR-6791-5p
- hsa-miR-2114-5p
- hsa-miR-769-5p
- hsa-miR-134-5p
- hsa-miR-526b-3p
- hsa-miR-605-3p
- hsa-miR-548az-5p
- hsa-miR-124-3p
- hsa-miR-8073
- hsa-miR-4720-5p

microRNA set: ITGB1
